# mitochondrial alpha-ketoglutarate transmembrane transport (GO:1990550)

Organism: Mus musculus
Source: miEAA, GO Annotations indirect mature

microRNAs (7):
- mmu-miR-466d-5p
- mmu-miR-592-5p
- mmu-miR-466k
- mmu-miR-466n-5p
- mmu-miR-669n
- mmu-miR-466l-5p
- mmu-miR-466i-5p
